Organism: Homo sapiens
Source: miEAA, miRPathDB GO Biological process mature

microRNAs (46):
hsa-miR-17-5p hsa-miR-4517 hsa-miR-144-3p hsa-miR-222-3p hsa-miR-503-5p hsa-miR-125b-5p hsa-miR-23a-3p hsa-miR-15a-5p hsa-miR-484 hsa-miR-448 hsa-let-7a-5p hsa-miR-615-3p hsa-miR-126-3p hsa-miR-34c-5p hsa-miR-34a-5p hsa-miR-206 hsa-miR-1207-5p hsa-miR-218-5p hsa-miR-155-5p hsa-miR-6732-5p hsa-miR-92a-3p hsa-miR-30c-5p hsa-miR-184 hsa-miR-27b-3p hsa-miR-93-5p
hsa-miR-298 hsa-miR-892b hsa-miR-29c-3p hsa-miR-202-3p hsa-let-7c-5p hsa-miR-27a-3p hsa-miR-19a-3p hsa-miR-29a-3p hsa-miR-199a-5p hsa-miR-6756-5p hsa-miR-30a-5p hsa-miR-26b-5p hsa-miR-16-5p hsa-miR-429 hsa-miR-92a-2-5p hsa-miR-449a hsa-miR-29b-3p hsa-miR-200c-3p hsa-miR-494-3p hsa-miR-6766-5p hsa-miR-155-3p

microRNA set: response to endoplasmic reticulum stress
